Organism: Homo sapiens
Source: Probes & Drugs

Targets (9):
- CYP3A4 (cytochrome P450 family 3 subfamily A member 4): biochemical pActivity 4.48
- EIF2AK3 (eukaryotic translation initiation factor 2 alpha kinase 3): cellular pActivity 5.22
- EIF2AK4 (eukaryotic translation initiation factor 2 alpha kinase 4): activator; biochemical pActivity 7.92; cellular pActivity 7.12
- MAP2K5 (mitogen-activated protein kinase kinase 5): cellular pActivity 5.54
- MAP3K20 (mitogen-activated protein kinase kinase kinase 20): cellular pActivity 7.33
- NEK1 (NIMA related kinase 1): cellular pActivity 5.03
- PIK3C2B (phosphatidylinositol-4-phosphate 3-kinase catalytic subunit type 2 beta): cellular pActivity 5.47
- RIPK2 (receptor interacting serine/threonine kinase 2): cellular pActivity 5.58
- RIPK3 (receptor interacting serine/threonine kinase 3): cellular pActivity 5.05

Compound: HC-7366
